resistance to amphotericin B
Schizosaccharomyces pombe, PomBase single-locus phenotype annotations

An increased chemical resistance phenotype observed in the vegetative growth phase of the life cycle in which cells grow in the presence of a higher concentration of amphotericin B than normal.

Identifier: FYPO:0000070
Synonyms: resistance to amphotericin B during vegetative growth; resistant to amphotericin
Parent terms: is a increased resistance to chemical during vegetative growth

Genes whose perturbation gives this phenotype (10):
- ada2 (SAGA complex subunit Ada2): ada2delta (deletion, cell growth assay) PMID:22252817
- erg2 (C-8 sterol isomerase Erg2): erg2delta (deletion, cell growth assay) PMID:18310029
- erg32 (C-5 sterol desaturase Erg32): erg32delta (deletion, cell growth assay) PMID:18310029
- erg4 (C-24(28) sterol reductase Erg4): erg4delta (deletion, cell growth assay) PMID:22252817; erg4delta (deletion, cell growth assay) PMID:19486165; erg4delta (deletion, cell growth assay) PMID:18310029
- erg5 (C-22 sterol desaturase Erg5): erg5delta (deletion, cell growth assay) PMID:19486165; erg5delta (deletion, cell growth assay) PMID:18310029
- erg6 (sterol 24-C-methyltransferase Erg6): erg6delta (deletion, cell growth assay) PMID:18310029
- ngg1 (SAGA complex subunit Ngg1/Ada3): ngg1delta (deletion, cell growth assay) PMID:22252817
- osh41 (oxysterol binding protein): osh41delta (deletion, cell growth assay) PMID:22252817
- phb1 (prohibitin Phb1): phb1delta (deletion, cell growth assay) PMID:30181366
- phb2 (prohibitin Phb2): phb2delta (deletion, cell growth assay) PMID:30181366; phb2+ (wild_type, Overexpression, cell growth assay) PMID:30181366
